# MYB77 binding targets (part 1 of 3)

Organism: Arabidopsis thaliana
Source: Plant Cistrome DAP-seq (O'Malley et al. 2016)
Assay: DAP-seq on native, methylated leaf genomic DNA
Peaks: 27263
Target rule: peak summit from 1,000 bp upstream to 200 bp downstream of the gene start

Genes with a peak near their start (8300):
ARP4A, AT5G16360, RLP44, UBC1, AT3G55665, UBC2, AT2G43490, GSA1, AT4G24805, PRP39-2, AT4G03295, AT3G52960, AT3G12880, NTMC2T5.1, RPF2, PRA1.B5, SDH7, HAG1, AT1G09190, TED7, AT1G53163, AT3G61962, TRFL8, AT1G20920, AT1G68950,
AHL18, AT4G23050, AT4G33540, EMB3147, AT2G38160, AT5G25820, AT5G54095, AT3G23370, AT3G21140, PHB7, AT1G14890, RHC2A, AT5G05230, AT4G00130, WDR5b, F8H, AT4G26390, LHCB5, AT5G47540, ZAT6, AT1G06340, CAX6, bHLH34, AT4G16450, RABH1e,
RGXT2, GSTU28, AT5G04760, AT5G14700, AT1G03250, RALFL7, MYB41, AT1G74360, AT2G12461, SEH, HA1, AT4G23680, AT2G18940, EDD1, AT4G31980, PFK5, AT3G21351, RAP2.6, AT3G51210, UNE5, UF3GT, CBL2, AT4G40085, AT1G12320, YSL5,
MIR395b, AT2G36720, ARP, AGD11, AT3G48940, AT1G13820, AT5G37280, MIR774a, AT5G10900, ABS2, STN7, AT3G05260, AT4G17612, DRIP1, AT5G66770, JAZ3, RBL5, AT4G16610, AT5G44575, NAC011, HSP23.6-MITO, AT1G05250, CXIP4, AT1G52930, AT5G48340,
AT5G40960, AT3G16710, AT4G29560, AT1G33910, KCS10, AT2G40600, HSP90.1, AT1G29460, ATSTE24, AT4G22120, GH3.17, AT4G32820, CPL1, AT5G08415, ACLA-1, AT2G40010, FRUCT5, AT3G48620, AT5G65960, HDA7, RABC2A, AT3G62080, AT3G15680, AT3G03626, AT1G42480,
ckl12, BPS3, AT1G17450, AT2G38870, AXR1, PHYLLO, SKIP1, AT4G19650, AT1G13755, AGL14, AT5G52840, AT1G19660, AT1G54550, AT2G35130, AT5G43020, AT4G29400, OVA2, AT2G36240, AT3G21940, UGT84B1, PPD5, AT1G53400, AT2G01920, YCF37, AT5G40275,
HHP4, CYP702A3, AT2G46160, MEE18, AT5G65470, AT1G02590, AT3G01060, DSS1(I), LYK5, SEC5A, CYSB, AT5G48040, AT5G40340, AT5G47306, AT5G04160, KCS16, AT3G53170, AT1G20480, AT4G35320, AT2G24140, AT4G00234, AT4G30310, iqd32, PPD1, AT3G12470,
AT5G11550, PLDGAMMA1, AT2G24470, PnsB5, SDG38, ARR6, GPAT4, PUM16, AT1G80750, AT2G22120, AT4G37380, SAG21, AT2G36295, AT5G19110, AT4G12700, AAK6, DREB2C, BZIP53, AT3G26440, AT1G30290, AT2G30310, AT2G35810, AT3G51890, FUS9, TDP1,
AT5G08720, AT1G03240, AT1G61420, PAL4, UGT72E2, PRK5, MYB25, AT4G24320, AT3G52170, AT3G12130, AT3G03020, AT4G39300, HK5, AT4G26370, AT2G20720, NRPB7, AT1G54700, AT3G15830, AT3G51530, AT5G57270, AT1G49930, LBD15, AT3G48275, AT4G31250, AT5G02890,
AT3G15180, AT5G51830, CBL1, AT3G30705, AT1G07160, AT3G11180, AT5G63190, AT5G42825, AT1G56720, G3Pp3, AT3G29330, SHOT1, AT3G11000, AT1G19170, AT5G63170, AT3G23245, TRM26, AT1G66480, BFN1, WAT1, AT4G10507, COPT6, AT3G05975, AT1G26218, AT3G62840,
AT5G03920, GALS1, AT1G15240, AT1G28680, AT4G37608, SQE2, ACT3, AT1G55690, AT3G26445, NOL, OLEO4, AT3G03130, HRD, AT1G68420, AT5G17460, AT5G05985, BOA, AT3G05390, SPL3, SD2-5, PKS4, scpl42, CYCP3;2, AT1G62780, AT1G60370,
AT3G25030, RABC2b, AT5G24430, AT3G46901, AT4G05090, AT2G21190, HMG1, AT1G19397, AT5G19840, ETFBETA, AT2G17540, TFIIB, AT1G68875, AT5G25520, TCP8, AT5G56260, AT3G22870, AT4G05040, DUF7, AT2G29020, DTA4, MIR159c, HHP2, AT4G29450, MSH3,
RGL1, AT1G75550, AT1G61590, AT4G28290, AT2G28450, AT5G62510, TRM33, AT1G18990, AT5G18940, AT4G18180, AT3G60650, AT5G52130, AT5G15870, AT1G72410, PHT4;1, AT3G61010, NCLPP7, CYP83A1, AT5G24040, AT2G33390, AT2G02030, AT2G19650, DML2, AT5G47229, ENODL14,
AT-HSFA7B, SDIR1, AT5G23575, AT5G19590, AT3G30345, AT2G36140, NAC049, SETH3, AT2G21700, ARD4, AT1G32415, AT1G04500, MYB33, SRC2, AT3G20920, ACO1, ACR12, AT4G03298, AT2G37750, CSN5B, PORB, TRXF2, CLC-A, AT1G18810, AT2G20784,
AT5G28150, AT1G52820, AT5G56400, AT3G63400, AT3G56730, AT5G54150, AT3G50845, AT1G27180, AT2G32885, NHX3, AT1G18470, AT5G42370, BZS1, AT5G52760, AT4G00610, AT1G23710, EMB2279, GAMMA-ADAPTIN 1, AT2G01023, AT3G42140, AT5G66053, AT3G18190, ABCG6, AT3G60805, AT5G37310,
AT1G34360, AT2G42110, AT5G35995, AT5G42765, RABA5b, ADF4, AT1G13230, ATCHX7, AT5G04170, AT1G63850, EMB3135, AT2G27520, AT3G51370, AT1G24140, EMB2753, AT1G65990, AT1G70770, AT3G62220, CAB2, NRT1.8, ASL5, MAPKKK14, RCI3, AT3G06170, AT5G20970,
FKBP53, AT4G28350, AT5G54780, PDLP3, REME1, AT1G02060, AT4G28370, AT1G65830, AT1G05310, AT1G11915, AT3G12190, AT2G22520, AT2G30320, AT2G37160, AT1G28780, AT2G21720, AT3G62890, AT5G11430, AT3G50580, AT2G11778, AT2G30020, OHP2, KMS2, AT3G04970, SNAP30,
BXL2, AT5G26360, GLIP5, AT5G27970, AT5G25510, AT1G03320, AT2G41670, AT5G42510, AT1G80400, AT5G43175, DET2, AT1G03103, AT4G34975, AT3G51915, AT4G35725, KUP10, UTR5, MIND, ADF3, PEX11D, AT3G29185, AT5G51730, AT3G49610, AT1G27030, AT5G49350,
SQD1, AT1G09160, SUT2, AT1G32260, AT1G66345, RL5, sks7, AT2G45600, RBP47A, EER5, SDR5, GulLO3, AT2G45412, SKIP6, AT3G03305, AT3G14760, TUA4, AT1G14820, AT3G28620, AT5G19570, AT5G44345, SWEET4, MEF19, ORP3B, MORF4,
AT2G03610, AT4G24950, CYCB2;3, CRK6, AT3G11800, CYP71A28, AT4G19400, AT5G40600, AT3G04270, NFD2, ASIL2, GLR2.8, HGO, CYCP4;1, AT5G17010, AT3G61900, AT3G44190, AT4G14315, AT3G49305, AT3G24860, AT5G23760, AT4G11911, AT3G62422, RPL9, LSH7,
GSTF14, GAMT1, CLPP4, LTI65, AT1G55365, AT3G58240, IDN2, AT4G15061, AT4G08850, AT5G60350, AT2G39580, AT1G63870, AT5G03500, AT1G74060, AT4G01910, GRF9, AT3G26580, AT3G47630, AT4G11290, AT5G28237, AT2G25185, AT4G06534, APTX, AT1G58070, ftsh3,
AT2G18370, CAT3, UBP19, AAP7, DDB1A, AT1G52620, AT5G19670, AGL13, TLP6, PC-MYB1, DPA, AT3G58130, AT3G14410, AT4G29780, AOS, AT2G03000, CYS2, AT2G28330, AT4G03340, AT3G19780, AGD6, AT5G36160, AT1G10300, ERF71, AT3G62970,
AT4G05070, HTB11, AT1G29870, AT1G49800, AT5G41612, AT3G03370, AT1G65710, PEX11E, AT5G06220, ECT7, APY2, AT3G49080, CYP86A4, TOP1ALPHA, AT2G41170, AT2G13350, AT5G62580, GPAT1, AT4G31660, AT3G17080, AT5G25240, CML42, VSR2, AT5G53620, AT3G22450,
AT3G24460, AT4G21310, HSF3, GMD1, LCR56, AT5G06570, UBC36, AT5G13400, AT2G25780, AT1G05670, MSRB9, HEC2, AT5G48360, AT1G53050, OFP11, AT3G10310, AT1G72460, AT1G30160, DFC, AT5G04045, AT1G10400, AT2G14870, AT3G29305, GSTT3, FRS7,
AT2G29930, ARP6, GDPD3, AT2G24696, HKL1, URE, ML2, AT3G08930, TTL, AT1G62333, TRM6, MIR849, AT1G53645, RA-5, AT5G46310, AT3G32930, XRN4, PSBQ-2, AT3G23360, scpl29, UDG4, EXO70H6, AT3G20557, AT5G54000, LYM3,
EMB2083, AT1G65250, AT3G18420, AT2G39860, MUB5, EDA4, AT4G36050, AT5G55830, AT3G51230, AT4G25635, AT1G50340, AT2G46220, MLS, AT4G02580, AT4G34600, AT1G36970, AGO1, AT4G36610, CYP709B3, AT5G18720, AT4G01290, FRS6, AT3G16700, AT1G29850, AT3G44100,
AT2G01175, GCL2, AT3G10190, PP2C52, MES10, EARLI1, ACP1, AT5G50460, ICU2, AT1G14640, MEE44, AT1G22870, AT5G45650, AT1G36640, RABA1b, AT3G24093, ELI3-2, GGT3, AT2G05920, ECA2, KRP6, TDT, AT3G44718, ERF12, AT2G29370,
AT5G54530, CSTF64, LOS4, TRX1, AT5G11970, AT2G37880, AT2G44200, AT5G49210, LCR1, AT1G55200, PAP12, AT4G11180, AT2G38100, emb2410, RHF2A, PAP28, LBD25, AT1G15620, TAT3, AT1G70100, ATCS, AT1G70950, AT2G28540, GAE6, OVA9,
AT5G41850, GSTF3, AT3G48880, RLM1, AT3G13230, AT3G61260, ENODL10, AT5G24180, AT5G55970, AT2G26380, LCR20, TUB2, AT3G02500, SmD3, RALFL28, AT3G44570, RCE1, AT1G57906, ATCHX8, AT4G22640, AT4G27595, AT1G15385, AT5G43770, AT2G24040, ABCG12,
AT5G52180, AT2G24615, AT2G20250, SAR1B, AT4G02840, LCAT3, CYP89A2, AT4G24780, AT5G38680, AT4G40080, SPIK, AT1G20530, ILR1, AT5G20310, SPL, PH1, AT1G32030, AT5G04750, AT2G04400, AT3G50682, MDAR1, AAP6, AT1G14960, AT3G46050, EMB2024,
DND1, LTP6, SCRL3, AT1G52660, AT3G09340, CRK5, AT3G53250, UGT71C3, AT2G19160, AT5G26060, MYB36, GolS10, AT5G53144, AT2G25800, GAUT11, AT5G43190, AT5G07572, AT1G17790, GOA, MRE11, ATCSA-1, AT4G03450, AT1G30080, AT5G04440, BBX12,
AT5G38910, AT3G15010, MES13, AT3G61117, AT2G13665, AT1G08035, AT5G65760, FRO1, AT4G08530, AT1G20400, GSL12, PRP40B, COR413-PM2, AT1G01130, PUM14, LHY, AT3G19540, ARF1, INT3, CSK, CGR3, AT2G02370, AT3G19470, ATRX, AT5G35400,
AT5G65533, AT4G01310, FLA10, AT5G53100, ZIP6, AT3G56210, DIM1A, AT2G43240, AT3G01435, NUDX1, AT3G46370, AT1G08125, AT4G02300, AT3G56720, PLC1, HDR, ETR1, NAC041, AT3G44870, AT3G51690, AT2G27500, CPK18, NGA4, AT3G63340, AT2G31150,
AT2G04115, LHB1B1, AT3G46720, AT1G64590, AT1G78820, AT5G44530, AIP3, AT4G20250, MYB78, XRCC3, CPZ, RAB18, BIR6, RD28, AT1G05910, SCPL49, AT3G58370, AT5G11010, AT4G28000, AT3G12170, AT4G27880, AT1G03730, AUL1, AT3G49200, AT4G26800,
POLD2, AT3G55420, TTL2, AT4G13690, CYP38, RSL2, AT3G44140, AT2G28620, AT5G53540, AT4G11175, NCED2, AT1G22700, AT1G02813, AT1G55290, TO1, AT2G34370, AT3G52070, PSS1, AT3G29580, AT5G01470, OCT4, AT1G78750, AT5G53420, OWL1, AT2G40116,
XT2, AT2G47740, AT3G62000, AT3G29797, AT1G63080, AT2G43090, ORP1A, AT5G09960, AT4G38090, AT3G52980, OBE1, AT2G43960, AT3G19940, UBQ9, AT3G25790, AT2G16870, AT2G17580, AT1G67540, AT2G27680, AT1G29780, AT4G01810, AT4G33970, AT3G12650, AT4G33590, GLU1,
ESL1, E2F3, AT1G63480, AT5G48500, AT4G22960, AT4G32050, AT2G31210, FCA, AT4G13245, AT5G22530, HOL2, ADT6, SCRM2, PHT4;3, AT4G26675, APT4, AT1G15530, AT3G10415, AT3G61540, AT2G36145, AT1G30860, SYP42, AT3G45680, AT3G47347, AT3G02100,
AT3G44160, MGP4, AT5G27980, AT1G57620, AT2G35585, AT5G52880, AT2G17630, AT5G14480, CRK39, AT4G05095, AT3G22260, CRK26, TPST, CYP705A21, AT5G38500, AT5G52815, AT3G02125, RR3, JMJ14, AT1G59570, AT1G15830, AT5G38610, PMT2, HEN4, AT1G74910,
AT1G52510, AT3G55050, AT3G14960, AT3G50300, AT3G11580, AT5G53780, OPT4, AT3G13590, AT2G35490, AT1G59835, RTFL2, AT3G32036, DRP5A, SDH2-2, FLS4, SOM, LCL1, AT1G53600, ARF9, ORA59, AT1G62680, OXP1, AT5G61865, AT3G20850, KAT1,
FRL2, ATG18D, CYCB1;4, YAB5, AT5G45715, AT3G27110, AT1G62950, AT3G23750, PERK12, AT2G02026, QRT3, AT3G62120, AT5G20670, TET2, AT4G33840, AT5G59790, AT5G18900, AT1G14970, VLN4, AT5G51980, LCR15, PRORP1, RGF3, AT4G39610, AT4G31350,
PYK10, AT5G11000, AT3G10015, AT5G52680, AT5G12410, AT4G18940, AT1G53640, PP2-B6, GSH1, MUB4, RAB8C, AT3G01820, AT3G51400, AT5G63180, AT3G19990, AT3G06680, EMB3141, NUDX15, WAK3, AT5G59210, GR1, FAR1, AT5G54050, PABN1, RecQl3,
AT4G13330, AT2G05642, AT1G61960, AT2G36680, AT4G39140, AT1G26940, AT5G64540, CLE7, MIOX5, TBL36, HEI10, AT3G01961, AT5G49750, BPC6, MIR167d, AT4G20210, PIP2;8, AT4G23635, PPI2, AT2G04810, AT2G12900, AT1G03100, RSH4, AT5G65445, HKL3,
MIR777, NPC2, COAD, AT4G08263, AT5G40790, AT3G30391, AT3G18362, AT5G65300, NFXL2, AT1G21740, XTR6, TPX2, TET14, WSIP2, AAE11, AT1G26720, AT2G17140, AT5G65860, XDH1, AT5G53030, CHR1, PRN, AT4G18400, MTM1, AT3G45420,
LAG13, AT4G19190, AT1G06510, GA2OX8, AT4G28460, AT1G14450, AT1G52330, TRM34, AT2G34970, MIR171c, GR, OFP5, CPK31, AT2G04740, AT4G12870, AT4G19480, AT3G43890, U2.3, AT4G18593, AT3G07195, OTS2, GRP20, SDG14, AT4G23780, AT5G14430,
AT1G12230, AT5G03380, AT1G47578, AT2G18600, AT4G14930, AT2G15695, AT4G33870, UBC27, AT3G25810, AT1G17300, HIK, AT1G18820, HAC12, CSY3, AT5G14650, AT3G58110, AT5G07020, AT2G35640, AT5G26050, ARD1, AT2G35580, SRD2, CBF1, AT2G24240, IBM1,
AT4G21903, AT4G27395, AT1G55360, DEX1, UBC8, NDC1, AT3G62730, AT1G18270, UMAMIT21, AT4G39672, AT1G68780, AT4G19360, GFA2, AT5G18320, AT1G03280, AT1G53530, AT3G06750, CDA1, IQD16, AT3G18215, AT1G73320, DHNAT1, THI2.1, SNRK2.2, SEC10,
AT1G32530, AT1G76550, RALFL6, AT5G42655, AT3G01260, AT1G20230, AT2G40400, AT3G52360, AGL82, ELF4-L3, AT2G24460, AT4G36197, AT2G30090, GRXC1, AT3G19002, AT4G18110, AT1G80325, AT4G28230, ATPMEPCRD, CBF4, HTA12, AT2G40640, AT5G03460, GH9B7, AT2G18320,
MSH7, AT3G47050, AT5G53880, AT3G48540, AT1G61105, AT3G51670, AT5G36002, AT2G25770, AT3G54400, TBL15, AT5G49860, NPH4, DPMS2, AT4G35270, PAP25, AT5G52770, ALA2, AT5G06550, AT5G38720, AT3G06440, AT1G62920, AT5G63940, AT5G63410, AT4G29240, AT4G31420,
AT1G49975, AT5G40348, RPN12a, AT3G25970, AT1G03520, BEH3, AT1G54240, CYCD2;1, CHLI2, AT3G45670, AT3G62350, ZFP4, AT5G57250, AT2G30430, AT3G29095, GGPS2, AT2G17530, AT4G16630, AT5G63145, AT5G45670, AT3G22845, ORP1B, NP2, AT1G30780, NodGS,
AT1G19140, GAMMA CA3, LUP5, RID2, CYP703A2, AT2G39870, AT5G48560, AT5G53742, AT3G29033, AT1G45238, AT5G28910, AT1G03935, AT3G55670, AT5G64250, AT5G11980, NUB1, DUF6, MIR827, SDR1, AT3G58340, AT5G03030, AT5G45730, PEX1, NAC004, AT4G13530,
IRX15-L, AT1G11230, AT1G17147, AT1G03820, AT2G05360, AT1G59910, AT2G13550, DAN1, AT2G25605, IRX14-L, SK2, AT4G01897, AT2G31850, AT1G27385, AT2G36300, AT3G27570, AT5G16567, AT1G30600, SYNC1, ARI1, AT2G25310, MRN1, AT5G37450, AT3G50123, AT3G50280,
RLK, AT3G09000, CIPK2, AT1G67530, BEL10, AT2G34350, STZ, KUP5, TRM82, AT3G07290, AT3G15578, ATGLR1.2, AT4G10210, AT3G50030, AT3G25400, AT2G18917, AT1G28150, AT1G72800, OEP80, AT5G62930, AT2G20350, AT3G50010, AT3G56270, BEE3, AT5G53270,
eEF-1Bb1, AT2G25970, AT1G72820, AT5G67490, CPK9, AT4G28670, AT3G10180, AT5G45290, AT2G45695, PIR121, AT5G22180, SD1-29, AT4G03380, AT1G16020, SAMBA, UGT71D1, TUB1, WRI1, AVA-P4, AT1G04840, PPI1, ARFA1D, AT1G56690, AT2G31420, LON1,
AT3G17750, AT2G22650, GUT2, AT4G15980, AT5G16453, AT3G11930, AT1G13350, AT3G53100, AT1G53610, AT5G02530, AT4G30097, AT5G49600, bHLH11, ANNAT8, AT1G49920, AT2G03821, ASP4, LARP1b, AT5G60060, AT3G51930, GC6, AT1G51030, AT2G01720, AT2G28460, AT5G64670,
MUB2, AT3G28310, AT1G06000, TDX, AT3G15570, HMGB1, AT2G30190, AT3G61800, AT2G14520, LCR9, AT5G60250, AT4G00530, AT3G04997, HBP1, AT1G56290, CYP710A1, AT3G26115, AT2G32030, RL4, CEL3, CRK10, AT1G55700, AT4G29035, AT3G07150, AT3G10210,
AT3G28260, AT5G26290, AT3G29630, AT5G11650, WRKY2, LCR35, LTL1, AO, AT2G22600, MIR399f, AT5G67220, AT3G59052, MGT9, ENODL3, AT5G39370, AT1G54720, AT2G39540, AT1G61880, PGSIP1, AT4G10950, AT4G01865, AT2G30115, AT5G38750, AT5G45360, AT1G74770,
AT1G77855, AT5G56770, AT1G44020, AT4G32915, AT4G22485, AT3G22540, CML37, AT5G23650, AT4G14096, RHC1A, PP2-A12, AGL94, AT1G76600, AT5G01390, AT5G01590, AT1G72420, AT1G73930, AT3G18291, AT2G37960, AT1G35340, AT3G23420, AT1G62050, PTAC3, AT2G27660, AT5G19270,
AT4G10860, AT5G24340, AT3G18460, MIR165b, AT4G00940, AT4G01670, AT3G06665, AT3G60800, AT1G65110, AT2G25910, AT1G01270, RABA3, AT5G04610, AT5G65580, AT4G31570, RBL4, AT3G16750, PLL3, AT3G61700, AT1G66210, AT4G36370, AT1G15800, AT5G61350, AT2G23945, GRF6,
AT2G41600, AT4G14620, AT2G28940, AT4G16830, AT1G16480, AT5G52710, POK1, AT1G30870, UGT76E12, NIP5;1, AT1G07700, AT3G46220, AT5G57760, AT2G42420, AT1G01930, AT4G21020, ANNAT4, AT1G05990, GPAT5, AT2G41410, AT2G29970, AT3G05165, AT2G13422, AT1G21930, RHS17,
AT5G08400, AT2G47830, PLDALPHA2, AT1G65050, AT4G12917, AT4G18660, emb2731, PREP2, AT1G33265, AT4G20350, AT4G28010, Phox2, AT2G35345, AT1G19115, AT2G30530, SDP1-LIKE, AT5G65205, AT5G44900, CPK15, AT4G31630, AT4G16235, AT2G18310, AT1G78550, AT3G21910, AT3G15720,
AT3G13770, AT1G77405, ACLA-2, UGT73B1, AT2G19700, GLR3.4, AT4G01860, AT4G10955, AT3G42870, AT1G77330, alpha-ADR, AT1G67855, AT4G20880, AT3G26235, TBL6, AT3G16680, EMB3003, AT1G68080, AT4G21770, 5PTASE13, AT1G09460, AT4G05240, AT4G27400, FRS1, AT3G06180,
TPR1, AT2G21440, BR6OX1, AT2G41905, AGD8, AT2G17110, AT1G16000, MYB13, AT5G40155, AT1G79100, SMC2, AT1G72270, OPR2, MIOX2, AT1G55750, ACD11, AT2G41610, BZIP24, 5PTASE11, AT1G11990, AT2G23450, LTA2, PNT1, TTL4, AT2G04570,
CPSF73-II, AT2G26865, AT2G37480, NAKR2, AT1G54095, ZKT, AT2G05812, AT1G73400, GRF11, HMG, AT4G29890, PUP6, AT1G47278, AT2G29800, AT3G52060, emb2386, AAP8, AT2G30620, AT2G41810, AT1G28760, PAP17, AT5G26630, AT1G53060, AT3G25573, NEK1,
AT3G55170, AT3G07900, AT3G13674, MIR418, PM-ANT, ATS9, AT2G16594, PMSR1, AT5G09560, AT3G50120, HSP60, NRPD4, EXPB3, AT5G62030, APRL5, AT5G26010, MFDX1, AT4G02090, AT1G66860, AT1G69587, AT1G09260, RR20, AT1G19680, AT1G54217, AT3G29970,
GRF3, AT5G47600, AT5G66440, AT5G41330, AT1G77770, TSB2, AT3G49150, AT4G26795, MIR842, AT2G33840, AT2G39650, PAL1, EDR2, CYSC1, AT3G12870, AT5G46900, AT5G09390, AT5G12070, SAG13, AT2G40110, AT1G77530, YLS2, AT1G36942, AT3G53630, RKD1,
OASA1, AT5G46595, AT5G66010, AT2G36730, AT4G06744, TBL7, FdC1, AT4G31070, SWI3C, AT5G01210, GUT15, AT4G26410, CNGC9, AT1G68568, HMGB5, AT3G09960, CSLG1, AT5G55860, GL2, FAB1D, AT1G65080, AT4G33666, MYB4R1, VSP1, AT5G14520,
AT2G40660, CSLG2, AT3G50880, AT1G26550, AT4G14990, AT3G02670, AT2G04495, ROP9, TFL1, ATG8F, AT1G15370, AT1G24575, IMPA-5, AT3G22240, WRKY55, AT2G32340, AT1G08910, AT4G38670, AT2G28755, NF-YC7, CESA2, ING1, UPL1, PAB4, AT2G35450,
AT1G77960, AT5G19060, AT1G63820, HDA9, ACLB-2, GPCR, AT5G34829, AT4G01915, AT1G77250, AT2G28220, AT2G43865, AT5G45095, AT1G13810, MYB28, AT1G21722, CER3, AT3G51720, SIP1, EMB3111, AT2G31810, AT1G72530, AT3G10880, AT3G21770, BBX16, APX3,
AT2G15860, AT4G17245, AT3G05130, XTH12, AT1G80450, MPK11, PKR2, AT1G61795, AT3G05400, MGT6, RFL1, TCH2, AT3G57350, AT1G47389, AT3G22040, AT1G11710, IQD20, AT4G20080, AT3G24615, AT3G49770, AT1G19190, AT1G35890, PK1, AT1G49140, AT5G59650,
SLD5, AT4G27790, AT5G62710, SUT4, AT3G49050, AT4G33160, CSLB04, AT4G23500, IDL1, APRL4, AT3G27640, AT2G15340, AT4G15955, AT1G51080, AT1G62130, AT4G36945, AT1G65200, AT1G53210, AT3G04440, AT4G22660, AT5G05598, TBL16, AT3G10770, COBL6, AT3G11590,
SUB, MSP2, DHAR1, CYCD1;1, RGS1, AT2G33850, VIP3, PATL1, AT1G03457, AT5G03705, CHR18, INT4, AT3G52110, AT3G55140, AT3G08890, AT3G62370, AT3G46850, ABCG18, AT5G01850, GLCAK, AT1G80320, AT4G03620, AT2G19750, MPK1, UBQ3,
AT3G13404, GDH1, AT2G12400, AT1G51210, AT1G54530, AT5G28160, AT5G11475, AT4G20040, AT5G26100, AT5G45690, AT5G23170, AT1G60060, CRLK1, MEB2, AT3G44704, AT4G13790, AT5G42760, AT1G69350, AT3G10090, AT2G17500, AT4G27870, TYRDC, AT4G26620, AT4G22750, AT4G38710,
AT5G24170, AT5G27330, LHT2, TY1, ACBP6, MED9, AT1G11470, PPa5, AT5G40645, APY1, AT1G66553, NAC101, AT3G27950, AT4G16220, AT1G05615, ABCF5, PIRL4, UNE18, SHA, AT5G38850, MYB46, CKX2, NIP4;2, AT3G24610, PSAD-2,
IAA11, AT2G41550, ENODL13, AT4G13490, AT3G14890, AT1G73760, AT1G33790, AT1G73350, EMB93, AT4G14370, AT1G08165, AT1G56380, AT1G53550, EP1, AT1G13608, AT5G14880, AT5G17847, AT5G03120, AT5G50335, AT4G28740, AT1G04140, AT5G06980, AT1G59790, NPSN12, AT3G50505,
AT3G06240, AT1G61900, AT5G42770, AT3G53380, AT2G16190, AT4G23870, CYP710A2, AT3G27410, AT5G53360, AT3G13350, CDKC2, AT3G59440, AT5G03775, FEY, CYC1BAT, AT5G12043, AXS2, AT1G34570, AT1G11170, AT2G47610, AT5G61835, CRF2, ARR15, AHG11, NUC-L1,
AT4G30170, AT5G54100, AT1G05925, AT1G11100, AT1G65010, AT2G18465, AT5G65340, AT3G18510, ENODL7, NIMIN-2, VIM2, AT3G18773, AT2G45860, AT2G28625, AT4G17830, AT1G06320, AT4G12840, AT4G24860, AT3G26040, AT2G37585, EBS5, AT5G04480, AT3G51238, AT4G25030, AT4G04630,
CRK7, AT4G14420, CSLA03, AT1G27480, EDA11, AT5G61040, SDG29, CARB, AT1G34350, AT5G57460, MIPS3, LCR61, AT1G73430, AT3G62900, UPL6, AT1G10740, RLP3, RLP27, 3xHMG-box1, AT5G50880, AT3G05730, AT4G13110, HA5, AT1G67820, AT1G63110,
AT1G35330, CRY2, IVD, AT2G38304, HMA1, AT5G37200, TTG2, AT5G59970, PUP16, AT1G35510, AT2G31800, AT1G17090, AT1G29790, NEK5, AT2G37900, AT4G29440, VAM3, AT2G28130, AT1G12810, AT5G55670, GBF3, AT4G32272, OXA1, PUR ALPHA-1, AT1G77420,
AT1G07473, AT1G19330, AT5G46600, AT5G48130, AT5G37350, AT2G31345, AT3G57710, AT5G61400, BBX27, ALPHA-SNAP2, AT1G57580, AT5G02170, UMAMIT45, AT2G33760, AT5G03930, AT2G24830, AT5G08050, AT3G60340, SEC22, CCT1, HVA22G, AT1G04380, FIO1, AT1G53233, TCL2,
AT3G53470, CP12-2, AT1G23650, ORC5, AT5G63230, AT3G07910, UGT71C4, AT3G55390, AT1G68200, AT2G36500, AT1G34418, BHLH92, RPF1, GLP8, AT4G26680, AT4G29980, AT4G35510, KT2/3, AT2G17070, AT4G30670, AT1G22960, AT3G52990, AT3G01960, ATCHR12, AT5G05050,
PRP4, MIR869, AT5G40880, AT3G01250, DRNL, CPSF30, AT3G10680, AT5G42410, AT1G03350, AT1G71180, AT2G35795, AT4G12270, MS2, TT2, AT3G57740, AT5G10150, XND1, ZCW7, AT3G57310, LWD2, UBA2A, BSK10, AT1G10110, AT5G65207, AT5G15500,
AT1G06790, scpl37, AT5G40490, PROT2, AT1G12760, EMB3144, AT4G22212, LHCB4.2, AT1G15480, UBP7, AT1G68340, FAF2, AT2G40120, AT3G25870, AT4G22650, GATA20, AT1G17850, LFR, SAUR9, AT3G26930, GSTU25, AT2G23040, FC1, AT5G44730, AT5G26080,
PIP2B, AT3G11120, AT3G57790, AT4G22250, LARP1c, AT5G19300, NCRK, MYB84, AT1G19830, MOT1, AT4G39050, SCL33, OFP18, AT1G19490, AT5G67488, AT3G29431, AT5G58540, MLO14, AT1G29550, WRKY68, AT5G18200, RABH1a, AT5G55893, GPX6, PUX4,
AT1G33709, AT4G01920, CER2, HB22, AT4G08510, AT4G35690, AT1G21975, IAA20, PHR2, AT4G22165, CRL1, AT4G32750, AT5G64460, AT1G11550, GXM3, CYP71A15, AT3G22980, PGN, AT1G72141, AT2G27800, AT1G80230, AT1G75580, HSD2, AT1G64360, PEP7,
AT5G65540, GK-1, AT3G51730, AT4G22440, AT5G12440, AT5G40460, SNOR105, AT2G29430, AT4G23820, WOX12, AT1G33870, WRKY26, CNGC8, AT2G01330, AT3G06970, AT1G64710, AT2G25010, TOPP1, AT2G01090, AT5G45920, CKL2, AT1G06240, MLO15, AT1G20730, AT5G05300,
AT4G22390, AT5G51840, AT4G13220, AT2G35744, XTH5, AT5G54569, AT3G01270, AT5G22490, AT2G44500, GSK1, ACT11, AT5G51140, RSL4, AT3G14740, TCP20, WRKY56, AT1G04230, AT1G31240, AT5G06730, AT1G72180, AT1G73940, AT3G52350, AT3G14470, AT5G55980, QKY,
AT5G37210, MTPB1, AT1G71000, AT4G10170, CKB3, UNE7, AT2G40480, CRK37, TMKL1, ATOBGM, SKP2B, AT1G14180, AT4G19970, GPAT7, HAM2, AT4G37510, AT1G45231, PDIL1-4, AT4G30000, AT4G25090, TEL1, AT5G48655, AT4G09830, CYT1, CER9,
AT5G50090, VPS24.2, AT4G16835, AT1G12390, AT1G01210, WNK10, CXE18, RL3, UAP56a, AT1G01940, AT1G52630, GRP14, AT1G27135, AT5G42504, AT3G62070, LEA, ACD6, AGL31, BRCA2(IV), TBL3, AT5G64780, AT5G63690, AGP11, AT2G01610, AT1G67910,
SCPL51, MEE21, ABCG23, AT5G44170, AT1G67790, AT4G03370, PAP29, ANTR2, AT5G37000, AT4G32470, AZG1, AT5G60580, SKL1, AT5G44150, AT2G02061, PPa2, AT5G46500, AT2G45135, AT3G49140, AT1G72010, AT1G03700, TIF3B1, ARPC3, PDF2, AT1G45110,
AT2G42365, FACE2, AT5G01300, AT2G41390, AT3G47590, CID5, AT4G09040, HSFB3, AT1G27850, CPK20, AT3G03030, AT5G47030, AT5G55132, LIN2, TAF11, ANN6, PAA1, AT5G49040, CLUB, AT1G48840, AT5G49920, AT1G05205, MYB99, AT3G56750, MEE27,
PEX11C, FTM1, RSH3, AT2G33370, AT3G29036, AT1G15540, RAD50, PDCB5, AT2G46915, AT4G10930, VPS35A, SPP2, AT3G25880, AT3G19390, AT1G20880, RLP13, AT4G31010, AT4G35985, AT1G04480, BLH8, FIS1B, AT4G27020, AGP13, FLA14, CPK34,
AT5G46090, PME44, PBD1, AT1G22403, WRKY39, AT1G05440, ACT7, AT1G16320, AT1G68110, AT4G14820, AT1G01320, FSD3, AT5G56100, AT5G40150, AT1G64610, HB-2, COP13, MBD4, AT3G60910, AT1G18050, AT2G17210, CYP705A24, AT1G58590, ABCB1, AT2G41640,
AT3G57490, AT5G59395, LIS, AT3G60710, AT1G21950, AT2G01780, VIM1, AT3G26950, AT3G12460, AOX1B, TPPH, SNRK2.10, AT4G04750, FKBP13, AT4G29590, LOG8, MIR2111b, AT3G18880, AT1G33590, AT3G58450, SPPA, DIC3, AT1G62301, SKIP5, AT1G77190,
SKIP3, AT1G71950, AT5G47440, AT3G49210, AT2G24617, AT1G76010, AT2G46662, AT3G27884, AT1G01453, AT5G22470, RPL18AA, AT3G62330, AT3G09060, AT1G07030, AT2G37130, AT5G49665, WTF9, MBD02, IMS2, AT4G22380, VIP2, MYB73, COBL10, AT4G05350, AT3G51100,
AT1G25460, NOF1, AT1G16040, AT1G47730, KU80, AT3G12910, AT3G62180, AT4G30662, PXY, AT2G39750, DEG9, AT3G24850, PCR2, AT4G30370, AT2G35250, SHH1, AT4G26180, AT5G16100, AT3G14067, AT2G23160, AT1G63855, AT1G73325, AT5G40050, RLP21, AT5G03900,
AT5G61345, AT2G40095, AT1G74630, AT5G22430, AT5G56410, AT4G37900, OCT1, AT3G49130, ABCG34, AT2G32430, EXPA12, AT2G18150, AK-HSDH II, AT4G33720, AT5G52580, AT5G49950, AT5G23390, EXPA10, AT1G16635, CGLD27, OFP12, AIG2, KIS, AT3G60150, ARP1,
FLA5, AT1G22930, ST2A, AT5G11090, AT2G28580, bZIP44, ABIL2, RCA, AT5G07710, AT4G20320, RALFL5, CYP96A10, AT2G21080, AT2G44640, AT2G13272, NAC086, AT5G24352, EXO70D2, AT3G07425, AT4G09110, CYP706A4, MCM3, AT1G51910, AT5G12050, NAS1,
AT2G47150, CDKE;1, HTR12, AT1G30590, AT1G59453, AT1G11620, AT3G42148, MMP, AT2G22905, AT3G17580, AT1G29220, MYB57, AT1G50910, AT4G24265, XBAT31, MIR390a, AT1G06360, AT4G24970, AT3G23300, FC2, AT5G05020, AT2G36261, ABCG13, AT4G08140, AT1G76800,
WPP2, AT2G44530, EDA12, AT1G11175, RECQSIM, AT1G11800, VHP2;2, FAR8, MAA3, SEF, MYB92, AT3G45770, AT5G67340, AT3G02340, PBP1, AT4G37895, BGAL16, AT4G14342, AT3G23460, AT1G15490, AT2G21530, AT5G10780, AT5G55055, AT4G09530, AT3G46470,
LAC10, AT3G53490, AT4G10430, EMB2369, RFNR2, ASPGB1, 3xHMG-box2, TWD1, AT1G04470, AT3G22510, AT3G46410, AT1G74458, AT1G75090, AT1G54070, CYP78A6, AT2G19880, AT1G66820, AT2G44020, EMB2453, AT5G62140, LUL4, AT1G50930, CKI1, CIP8, AT3G16760,
AT2G47280, AT5G63150, BARS1, XPL1, AT3G18450, AT2G35260, AT4G18030, AT5G40690, AOX1A, AT1G75710, AT3G27870, AT1G70130, CRK23, AT3G23650, AT5G65610, RP2, AT1G63630, AT1G74929, AT4G19570, PPH, AT4G07965, ROC4, PIP1B, CYP706A1, NF-YC11,
AT5G37690, AT5G67455, AT1G74390, MIR835, VRN1, AT5G64650, AT5G18220, AT2G37470, AT3G13880, FBS1, AT1G61180, WRKY35, AT1G67635, AT5G14720, AT3G17740, AT3G03920, AT5G20120, RTM2, AT5G14890, AT1G63230, AT1G06590, EDA18, NADK3, AT4G13885, CRK2,
YUC6, AT4G13760, AT4G12980, AT1G71900, AT3G09975, AT5G09290, AT4G02405, CYSD1, AT1G02550, EIF4G, AT4G04200, AT1G11850, AT3G10810, AT3G61680, CYP81D4, ALMT12, AT5G11880, AT1G80620, AT3G06150, AT5G60000, SCL30, WRKY75, AT5G43440, CYP709B2, AT5G24080,
AT5G24820, CRK34, AIR9, AT1G19715, PTR5, AT3G28280, RR12, AT4G38690, AT1G23410, AT5G02610, AT3G22100, AGP19, AT1G22900, AT2G33250, EDA25, AT1G63610, CYP79A3P, HA2, RGP2, AT1G48990, CSLD3, AT2G45685, AT1G36060, AT1G15730, AT2G45403,
AT4G13360, AT1G47800, AT1G51355, TPPG, AT3G51340, AT5G41140, MEF1, AT1G07170, AT5G46115, VLN5, EMB2816, AT5G64790, EMB2730, EXO70A3, AT3G04160, PIP5K6, AT3G61826, AT2G32880, JAZ6, AT2G34230, AT1G71070, AT4G26190, GLYR1, RBOHD, AT3G03930,
AT2G11522, AT1G70220, AT5G46874, RECA3, AT5G25790, TSBtype2, AT1G30800, AT1G53200, AT2G29600, AT3G50860, AT1G26490, AT4G26240, NTRA, AT2G44580, AT2G34186, AT5G53240, AT5G59610, AT4G32785, ABCB16, SLK1, AGD5, AT3G52800, AT5G15180, HSP60-3A, AT5G01160,
AT3G49668, QQT1, ZIP2, AT1G12100, AT3G19440, AT4G38820, AT5G24610, AT2G39410, AT4G01575, TOPP4, AT2G31590, AT2G04795, AT5G27300, AT1G78930, ILP1, AT1G66220, LAC12, AT4G29030, AT2G42320, CYP71A19, AT4G03115, BAG5, LCR81, AT4G10510, AT1G70810,
AT1G23350, AT4G14310, AT5G52430, ACA8, AT3G02840, MC4, AT2G03200, USP, NTL8, AT2G27570, AT1G80530, AT5G39600, AT3G23270, AT4G26880, AT1G51620, AT4G04980, AT5G51910, AT1G14345, LSF1, AT3G23330, AT4G12130, AT1G51000, MBP1, AT5G15430, AT4G11940,
AT3G62260, BPS1, EMB3136, MRH2, AT4G36820, DEAR3, MEE66, LPR1, AT3G02335, AT5G14240, AT1G16950, MS3, SDH5, AT1G75295, AT3G51440, GA2, AT2G45620, MEE26, AT4G25433, AT5G41860, AT4G39615, AT1G66475, AT2G30000, AT1G50954, AT5G22590,
AT4G37710, AtMYB103, AT4G27640, QUA3, TRFL9, AT1G16905, LSH9, AT5G50760, AT1G74440, AT5G53720, AT1G48430, AT3G15710, AT4G39530, AT3G48380, SRF7, COX6B, LPPbeta, MSR1, AT5G10160, IAA8, CNGC5, AT4G01703, AT2G15440, AT1G76020, ATCES1,
AT4G15260, AT3G09980, SUN2, AT3G27630, AT5G55855, AT3G02640, AT2G44230, AT3G15359, AT1G05770, AT2G17036, UNE9, AT1G26220, PGSIP7, AT5G53080, AT5G58450, AT1G31840, AT2G29340, AT2G38500, AT5G67090, LPP4, ATVPS33, AT3G10790, SHP2, AT1G07300, AT4G03292

Family: MYB
Product: myb domain protein 77
GEO sample: GSM1925473
